Gene set: PMC3568013-1471-2105-13-128-S5.xls-STK24-Unnamed 17 STK24
Species: Homo sapiens
Database: Enrichr library Rummagene kinases
Study: PMC3568013
Set type: gene sets mined from supplementary tables of open-access papers
Resource: https://rummagene.com/

Genes (24):
- STRIP1 (striatin interacting protein 1)
- PPP2CA (protein phosphatase 2 catalytic subunit alpha)
- CTNNA3 (catenin alpha 3)
- MATR3 (matrin 3)
- STK24 (serine/threonine kinase 24)
- GGNBP2 (gametogenetin binding protein 2)
- CSE1L (chromosome segregation 1 like)
- STRN3 (striatin 3)
- PDCD10 (programmed cell death 10)
- SSBP1 (single stranded DNA binding protein 1)
- SHOC1 (shortage in chiasmata 1)
- PIKFYVE (phosphoinositide kinase, FYVE-type zinc finger containing)
- PPP2R1A (protein phosphatase 2 scaffold subunit Aalpha)
- CNIH4 (cornichon family member 4)
- EWSR1 (EWS RNA binding protein 1)
- PPP2R1B (protein phosphatase 2 scaffold subunit Abeta)
- JHY (junctional cadherin complex regulator)
- STRN (striatin)
- FAM184A (family with sequence similarity 184 member A)
- SYNCRIP (synaptotagmin binding cytoplasmic RNA interacting protein)
- CAD (carbamoyl-phosphate synthetase 2, aspartate transcarbamylase, and dihydroorotase)
- SLMAP (sarcolemma associated protein)
- STRIP2 (striatin interacting protein 2)
- STRN4 (striatin 4)
